Organism: Mus musculus (genes given as human orthologs)
Source: Harmonizome dataset MPO Gene-Phenotype Associations
Set type: phenotype
Association: gene-phenotype associations from phenotyping studies of knockout mice
Measurement: association by various assays depending on phenotype

Genes (55):
CSRP2, NOS1, KLF5, ZEB1, MMP11, SCPEP1, F2R, ESR1, TLR3, STMN1, APEX1, CX3CR1, ABHD2, CCR2, CAV1, IRS2, FBLN5, IFI27, NGFR, APOA1, HPRT1, NOS3, IL1B, ADIPOQ, IRS1,
UHMK1, MMP9, TLR4, SERPIND1, SCARB1, PRKCB, SMAD3, LEPR, AGER, MIR143, NCF1, PGR, CSRP1, SORL1, F3, CEACAM1, RRAS, EGR1, GJA1, ROCK1, IL1R1, IL1RN, IRF1, SPP1, CCN3,
MYH11, MAP3K1, PRMT2, ELN, LEP

Gene list: abnormal vascular wound healing
anomaly in the repair process of damaged blood vessels after injury (Mammalian Phenotype Ontology, MP_0004883)
Link: http://www.informatics.jax.org/searches/Phat.cgi?id=MP:0004883
